Transcription factor: Hes1 (hes family bHLH transcription factor 1)
Species: Mus musculus
Database: TransmiR v3, literature

Repressed microRNAs (2):
- mmu-mir-9-1: feedback loop; PMID 22840391
- mmu-mir-9-2: feedback loop; PMID 22840391
